# regulation of platelet activation

Organism: Mus musculus
Source: Gene Ontology annotations
Aspect: biological process
Evidence codes: IBA biological aspect of ancestor; IMP mutant phenotype; ISO sequence orthology

Any process that modulates the rate or frequency of platelet activation. Platelet activation is a series of progressive, overlapping events triggered by exposure of the platelets to subendothelial tissue.

Genes annotated directly (6):
- Hrg (histidine-rich glycoprotein): involved in, IMP PMID:15869579; IMP PMID:21264222; IBA
- Fundc2 (FUN14 domain containing 2): involved in, IMP PMID:30576423
- Gnaq (guanine nucleotide binding protein, alpha q polypeptide): involved in, IMP PMID:9296496
- Syk (spleen tyrosine kinase): involved in, IMP PMID:9171347
- Fcer1g (Fc receptor, IgE, high affinity I, gamma polypeptide): involved in, IMP PMID:9171347
- Tec (tec protein tyrosine kinase): involved in, ISO

Further genes annotated to more specific terms (45):
- Gp9 (glycoprotein 9 platelet)
- Il6 (interleukin 6)
- Pdgfa (platelet derived growth factor, alpha)
- Jak2 (Janus kinase 2)
- Mfsd2b (MFSD2 lysolipid transporter B, sphingolipid)
- Adamts18 (ADAM metallopeptidase with thrombospondin type 1 motif 18)
- Prkca (protein kinase C, alpha)
- Pla2g4a (phospholipase A2, group IVA (cytosolic, calcium-dependent))
- Cela2a (chymotrypsin-like elastase family, member 2A)
- Lyn (Lyn proto-oncogene, Src family tyrosine kinase)
- Htr2a (5-hydroxytryptamine (serotonin) receptor 2A)
- Tlr4 (toll-like receptor 4)
- Gp5 (glycoprotein 5 platelet)
- Plek (pleckstrin)
- Emilin2 (elastin microfibril interfacer 2)
- Pdgfra (platelet derived growth factor receptor, alpha polypeptide)
- Prkcq (protein kinase C, theta)
- Flna (filamin, alpha)
- Prkg1 (protein kinase, cGMP-dependent, type I)
- Svep1 (sushi, von Willebrand factor type A, EGF and pentraxin domain containing 1)
- Alox12 (arachidonate 12-lipoxygenase)
- Pear1 (platelet endothelial aggregation receptor 1)
- Vps33b (vacuolar protein sorting 33B)
- Serpine2 (serine (or cysteine) peptidase inhibitor, clade E, member 2)
- Il6ra (interleukin 6 receptor, alpha)
- Pdgfb (platelet derived growth factor subunit B)
- Apoe (apolipoprotein E)
- Vwf (Von Willebrand factor)
- Adgrg1 (adhesion G protein-coupled receptor G1)
- F11r (F11 receptor)
- Ceacam1 (CEA cell adhesion molecule 1)
- Ptprj (protein tyrosine phosphatase receptor type J)
- Selp (selectin, platelet)
- Mmrn1 (multimerin 1)
- C1qtnf1 (C1q and tumor necrosis factor related protein 1)
- Sh2b3 (SH2B adaptor protein 3)
- Tmx1 (thioredoxin-related transmembrane protein 1)
- Prkcd (protein kinase C, delta)
- Pdpn (podoplanin)
- Gp1bb (glycoprotein Ib, beta polypeptide)
- Ubash3b (ubiquitin associated and SH3 domain containing, B)
- Emilin1 (elastin microfibril interfacer 1)
- Cd9 (CD9 antigen)
- Ctsg (cathepsin G)
- Gp1ba (glycoprotein 1b, alpha polypeptide)

Identifier: GO:0010543
Parent terms: is a regulation of cell activation
Regulates: regulates platelet activation
Child terms with annotated genes: negative regulation of platelet activation (16); positive regulation of platelet activation (14); regulation of platelet aggregation (30)
